Conventional dendritic cell 2(cDC2), Undefined
Homo sapiens, CellMarker 2.0

Papers: Decoding the Heterogeneity of Human Dendritic Cell Subsets. Trends in immunology 2020 (PMID 33250080) | Tumor-infiltrating dendritic cell states are conserved across solid human cancers. The Journal of experimental medicine 2021 (PMID 33601412)
Tissue: Undefined
Condition: normal

Marker genes (6):
- ITGAM (integrin subunit alpha M): review (PMID 33601412)
- CLEC10A (C-type lectin domain containing 10A): review (PMID 33250080)
- FCER1A (Fc epsilon receptor Ia): review (PMID 33250080, 33601412)
- CD1E (CD1e molecule): review (PMID 33250080)
- SIRPα: review (PMID 33601412)
- CD1C (CD1c molecule): review (PMID 33250080)
